Disease: Syndactyly
Species: Homo sapiens
Database: DisGeNET, all sources
UMLS: C0039075
Class: Congenital Abnormality

Score 0.3 or more (8):
- HOXD13 (homeobox D13)
- LRP4 (LDL receptor related protein 4)
- ABL1 (ABL proto-oncogene 1, non-receptor tyrosine kinase)
- JAG2 (jagged canonical Notch ligand 2)
- TFAP2A (transcription factor AP-2 alpha)
- FZD4 (frizzled class receptor 4)
- NEDD4L (NEDD4 like E3 ubiquitin protein ligase)
- CIBAR1 (CBY1 interacting BAR domain containing 1)

Score 0.1 to 0.3 (77):
CACNA1C, FGFR1, PIK3CA, CREBBP, ROR2, TP63, LMBR1, BBS1, BBS4, BLM, CDH3, CHRNG, DHODH, DSP, EP300, FBN1, FGD1, FGFR2, FLNA, HOXA11, IGF2, LMNA, MMUT, MYCN, NOTCH1,
PDE6D, PRKD1, SMO, TULP1, MKKS, NAA10, OFD1, DCHS1, CACNA1G, NOG, CRIPT, PTDSS1, KIAA0753, FIG4, WASHC5, MED12, MAN1B1, CHSY1, CILK1, TCTN3, CCDC22, IFT81, ANKRD11, SLC25A24, TMEM216,
RIPK4, DLL4, BCOR, MKS1, PHIP, DYNC2I1, YY1AP1, CHD7, VAC14, SALL4, WDR35, ZSWIM6, CPLANE1, CCDC28B, FAT4, PALB2, TXNDC15, IFT43, BBS5, B3GLCT, ESCO2, ASXL1, ZDHHC24, H19, FAM149B1,
HEPHL1, KIF7

Score below 0.1, mostly text-mined (42):
GLI3, SOST, BHLHA9, FRAS1, LMBR1, BMP2, BMPR1B, GJA1, MSX2, GDF5, NECTIN4, BMP4, ACSL3, FBLN1, FBN2, FGFR3, HOXD10, HOXD12, HPD, MID1, MSX1, NECTIN1, RPE65, TCF12, TWIST1,
UVRAG, WNT5A, CCN6, CKAP4, AGO2, VSX1, ABHD5, PHF21A, AKIRIN2, CUP2Q35, ALX4, SMOC1, ZNF804A, CDAN1, CKAP2L, ZNF385B, MSSD
